# regulation of iron ion transport

Organism: Gallus gallus
Source: Gene Ontology annotations
Aspect: biological process
Evidence codes: IEA electronic annotation

Any process that modulates the frequency, rate or extent of the directed movement of iron ions (Fe) into, out of or within a cell, or between cells, by means of some agent such as a transporter or pore.

Genes annotated directly (1):
- B2M (beta-2-microglobulin): involved in, IEA

Further genes annotated to more specific terms (2):
HEPH ISCU

Identifier: GO:0034756
Synonyms: regulation of Fe transport; regulation of iron transport
Parent terms: is a regulation of metal ion transport
Regulates: regulates iron ion transport
Child terms with annotated genes: negative regulation of iron ion transport (2); positive regulation of iron ion transport (1); regulation of iron ion transmembrane transport (2)
